Organism: Danio rerio
Source: Gene Ontology annotations
Aspect: biological process
Evidence codes: IBA biological aspect of ancestor

Genes annotated directly (1):
- kif26ba (kinesin family member 26Ba): involved in, IBA

GO term: ureteric bud invasion
The process in which the ureteric bud grows along its axis and contributes to the formation of the metanephros.
Identifier: GO:0072092
Parent terms: is a developmental growth involved in morphogenesis; part of ureteric bud elongation; part of metanephric renal vesicle formation
